# increased igg1 level

Organism: Mus musculus (genes given as human orthologs)
Source: Harmonizome dataset MPO Gene-Phenotype Associations
Set type: phenotype
Association: gene-phenotype associations from phenotyping studies of knockout mice
Measurement: association by various assays depending on phenotype

greater than normal immunoglobulin class G1 level (Mammalian Phenotype Ontology, MP_0008499)

Genes (70):
- ADCY9 (adenylate cyclase 9)
- AMPD3 (adenosine monophosphate deaminase 3)
- ASH1L (ASH1 like histone lysine methyltransferase)
- BHLHE40 (basic helix-loop-helix family member e40)
- BTLA (B and T lymphocyte associated)
- CABIN1 (calcineurin binding protein 1)
- CACNB4 (calcium voltage-gated channel auxiliary subunit beta 4)
- CCL13 (C-C motif chemokine ligand 13)
- CCR4 (C-C motif chemokine receptor 4)
- CCR5 (C-C motif chemokine receptor 5)
- CCR7 (C-C motif chemokine receptor 7)
- CD22 (CD22 molecule)
- CD274 (CD274 molecule)
- CDKN1A (cyclin dependent kinase inhibitor 1A)
- CYLD (CYLD lysine 63 deubiquitinase)
- DLK1 (delta like non-canonical Notch ligand 1)
- DUSP4 (dual specificity phosphatase 4)
- FAS (Fas cell surface death receptor)
- FASLG (Fas ligand)
- FCGR2B (Fc gamma receptor IIb)
- FCRLA (Fc receptor like A)
- FCRLB (Fc receptor like B)
- FLG (filaggrin)
- FOXP3 (forkhead box P3)
- GABPB2 (GA binding protein transcription factor subunit beta 2)
- GADD45A (growth arrest and DNA damage inducible alpha)
- GAP43 (growth associated protein 43)
- GPR132 (G protein-coupled receptor 132)
- HLA-DOA (major histocompatibility complex, class II, DO alpha)
- IFNG (interferon gamma)
- IKZF3 (IKAROS family zinc finger 3)
- IL10 (interleukin 10)
- IL13RA1 (interleukin 13 receptor subunit alpha 1)
- IL2 (interleukin 2)
- IL2RA (interleukin 2 receptor subunit alpha)
- IL2RB (interleukin 2 receptor subunit beta)
- IL6ST (interleukin 6 cytokine family signal transducer)
- JAK1 (Janus kinase 1)
- LAT (linker for activation of T cells)
- LAX1 (lymphocyte transmembrane adaptor 1)
- LYN (LYN proto-oncogene, Src family tyrosine kinase)
- MAP4K5 (mitogen-activated protein kinase kinase kinase kinase 5)
- MIR150 (microRNA 150)
- MYD88 (MYD88 innate immune signal transduction adaptor)
- NFATC2 (nuclear factor of activated T cells 2)
- NFKB1 (nuclear factor kappa B subunit 1)
- NFKBIE (NFKB inhibitor epsilon)
- PKN1 (protein kinase N1)
- PPIA (peptidylprolyl isomerase A)
- PRKCD (protein kinase C delta)
- PSTPIP2 (proline-serine-threonine phosphatase interacting protein 2)
- PTPN22 (protein tyrosine phosphatase non-receptor type 22)
- RETNLB (resistin like beta)
- RGS13 (regulator of G protein signaling 13)
- RNF128 (ring finger protein 128)
- SEMA4B (semaphorin 4B)
- SIAE (sialic acid acetylesterase)
- SNX5 (sorting nexin 5)
- STAT6 (signal transducer and activator of transcription 6)
- TANK (TRAF family member associated NFKB activator)
- TCIRG1 (T cell immune regulator 1, ATPase H+ transporting V0 subunit a3)
- TNFRSF13B (TNF receptor superfamily member 13B)
- TNFRSF21 (TNF receptor superfamily member 21)
- TNFSF10 (TNF superfamily member 10)
- TNFSF13 (TNF superfamily member 13)
- TNIP1 (TNFAIP3 interacting protein 1)
- TRAF3IP2 (TRAF3 interacting protein 2)
- UXS1 (UDP-glucuronate decarboxylase 1)
- ZAP70 (zeta chain of T cell receptor associated protein kinase 70)
- ZC3H12A (zinc finger CCCH-type containing 12A)

Link: http://www.informatics.jax.org/searches/Phat.cgi?id=MP:0008499
